# extrinsic component of phagophore assembly site membrane

Organism: Canis lupus familiaris
Source: Gene Ontology annotations
Aspect: cellular component
Evidence codes: IBA biological aspect of ancestor; IEA electronic annotation

The component of the phagophore assembly site membrane consisting of gene products and protein complexes that are loosely bound to one of its surfaces, but not integrated into the hydrophobic region.

Genes annotated directly (1):
- ATG14 (autophagy related 14): is active in, IBA | located in, IEA

Identifier: GO:0097632
Synonyms: extrinsic to phagophore assembly site membrane
Parent terms: is a extrinsic component of organelle membrane; part of phagophore assembly site membrane
